Phenotype: abnormal adipose tissue morphology
Species: Mus musculus
Database: Mouse Genome Informatics, Mammalian Phenotype annotations of single-gene genotypes
Description: any structural anomaly of the connective tissue composed of fat cells enmeshed in areolar tissue
Identifier: MP:0000003
Parent terms: is a adipose tissue phenotype
Child terms with annotated genes: abnormal adipose tissue distribution (15); abnormal white adipose tissue morphology (316); abnormal brown adipose tissue morphology (154); abnormal fat pad morphology (299); abnormal adipose tissue amount (1054); abnormal percent body fat/body weight (166); abnormal fat cell morphology (245); abnormal adipose tissue development (21); lipodystrophy (11); abnormal body fat mass (90); adipose tissue necrosis (2); abnormal bone marrow adipose tissue morphology (6); abnormal adipose tissue glycogen level (2)
Further genes annotated only to more specific terms: 1354

Genes whose perturbation gives this phenotype (19):
- Abhd6 (abhydrolase domain containing 6): Abhd6<tm1a(EUCOMM)Hmgu>/Abhd6<tm1a(EUCOMM)Hmgu> PMID:26997277
- Acadvl (acyl-Coenzyme A dehydrogenase, very long chain): Acadvl<tm1Vje>/Acadvl<tm1Vje> PMID:15025677
- Anxa1 (annexin A1): Anxa1<tm1Rjf>/Anxa1<tm1Rjf> PMID:16835395
- Arid5b (AT-rich interaction domain 5B): Arid5b<tm1Whit>/Arid5b<tm1Whit> PMID:14651970
- Bco2 (beta-carotene oxygenase 2): Bco2<tm1Dnp>/Bco2<tm1Dnp> PMID:21106934
- Brd2 (bromodomain containing 2): Brd2<Gt(RRT234)Byg>/Brd2<+> PMID:19883376
- Enpp1 (ectonucleotide pyrophosphatase/phosphodiesterase 1): Enpp1<tm1Gdg>/Enpp1<tm1Gdg> PMID:17849011
- Fgf10 (fibroblast growth factor 10): Fgf10<tm1Ska>/Fgf10<tm1Ska> PMID:16513252
- Fgf21 (fibroblast growth factor 21): Fgf21<tm1Emf>/Fgf21<tm1Emf> PMID:19819944
- Gnas (GNAS complex locus): Gnas<tm4Lsw>/Gnas<+> PMID:15883378
- Lepr (leptin receptor): Lepr<db>/Lepr<db> PMID:26441241
- Lpl (lipoprotein lipase): Lpl<tm1Bres>/Lpl<tm1Bres> PMID:8675619
- Ncoa3 (nuclear receptor coactivator 3): Ncoa3<tm1Jxu>/Ncoa3<tm1Jxu> PMID:17098861
- Ncor1 (nuclear receptor co-repressor 1): Ncor1<tm1Laz>/Ncor1<tm1Laz> PMID:19037247
- Npr3 (natriuretic peptide receptor 3): Npr3<lgj>/Npr3<lgj> PMID:10468599; Npr3<lgj-2J>/Npr3<lgj-2J> PMID:10468599
- Pgf (placental growth factor): Pgf<tm1Pec>/Pgf<tm1Pec> PMID:17003333
- Ppard (peroxisome proliferator activator receptor delta): Ppard<tm1.1Rev>/Ppard<tm1.1Rev> PMID:11756685
- Spart (spartin): Spart<tm1.1Xen>/Spart<tm1.1Xen> PMID:22619377
- Tyro3 (TYRO3 protein tyrosine kinase 3): sky/sky
